# regulators

Organism: Homo sapiens
Source: Harmonizome dataset GeneRIF Biological Term Annotations
Set type: biological term
Association: gene-biological term associations from literature-supported statements describing functions of genes
Measurement: association by literature curation

Genes (674):
DEDD SP3 KLHL3 AICDA SNW1 RASGRF2 IGF1 BIRC3 HNF1A AKT1S1 NR5A1 MIR128-1 EDN1 BMI1 TRIM33 EPAS1 MIR200B TRPC1 MDM2 TNFRSF11B CDH1 FOXM1 ZEB2 ARHGAP32 CSNK1D
MIR29A KITLG XYLT1 ABCG5 PNMT MIR200C EZR AMER2 SUZ12 PPP1CC LDLR PALB2 SHH PRKD3 CDK2 ARRB1 SMARCB1 MIR221 PTPRJ MAPT ERG VCP TERF1 PIN1 TBC1D5
ARHGDIA ITGAE RALB CAMP FLI1 CORO1A DRAM1 TLR4 SLIT1 GREM1 GATA6 BMAL1 NR3C1 GLI3 RBBP6 RELA SPRED2 BAIAP2 BMP4 ZEB1 HOXA@ PARK7 ARL8A FTO PDCD4
RAPGEF3 XRCC6 DAXX CCN4 PRKD1 HDAC1 TNFAIP3 POU2F1 YWHAZ KIF9 CTBP2 TRIB3 TRIM5 PIK3C3 INPP5D GNB5 CD4 TGFB1 SPRED1 FN1 MUC5AC TRPC5 TNFSF11 NFKB1 NOS3
SMC5 KISS1 MTOR MIR222 GORASP2 BCL2L12 CCNA2 HAX1 MCL1 ILF3 OPA1 CLCA1 XPO7 PI4K2A EGFR SFRP2 TET2 HUWE1 DCBLD2 ULK2 RASGRF1 HDAC5 MAML3 HNRNPD FCER1A
CXCL8 USP1 PPP2R2A MAPK3 ERRFI1 NTRK2 HSF1 USP20 IRF5 HHEX KIT PRKCA CENPE IL1A CXCR2 PAK2 MKI67 NAMPT DEK ITPR2 SLIT2 NOD2 IFIH1 SCARB1 MAML2
DNMT1 FOXO3 BHLHE41 E2F6 NR4A2 ATF4 GRK2 FOXP3 MRAP CD34 MIR199A1 ATF3 PARP1 MARK2 TIAL1 KIF5B IL1B USP12 TNFRSF1A CCND1 ARF1 RB1CC1 SP1 NEDD4 SIRT2
MSN MRAP2 LEPR SPRY2 JUN RALA CD55 KEAP1 MAPK14 MIR125B1 QKI WNK1 ZNF451 TP53 NRP1 CDC42 SFTPB SREBF2 PDPK1 SOX9 ARHGEF3 ATAD5 TIMP2 PRIMA1 NR2F2
SOHLH1 USP8 TNFSF10 PRKAB1 BRCA2 NR1H4 ERLIN1 CASP3 SLIT3 TACR1 MED1 SOCS3 TRIB1 RGS2 MIR32 BNIPL WNT5A TM4SF1 CTNND1 FSCN1 CTSL TFPI FLNC BHLHE40 JAK2
SIK1 FLT4 ID3 GNAI1 TOR2A MIR194-1 MIR429 PCNA MIR338 RGS7BP HNRNPA1 PRKD2 CHEK1 ERLIN2 TIMP3 TXNIP DDT FLNB CSNK1E EAF2 USF1 S100A9 DLG4 ELSPBP1 GHSR
ITGB1 DOK1 SLC4A7 PPP2R5D SIK2 CXCL9 KL CEBPA CDKN2A KLF6 PAM SERPINE1 NOXA1 FLII ABCB1 DICER1 ABCA1 SPRED3 ANAPC2 STUB1 BAX MMP14 CRIPTO CUX1 MIR26A2
SULT2A1 ITPKA LHX8 ONECUT1 E2F1 SKI IFNAR2 LUC7L3 CFH HNF4A RHOB POU5F1 PPP1R2C STAT1 CCNT1 RIGI DUSP16 PRKCZ GPR4 ABCG8 LMO2 PLEKHG6 CDK4 TPM1 CXCL10
MIR302A TRAP1 PPP1CA BLOC1S1 KDM6B GNL3 FOS IGFBP5 TIA1 PLAU CTNNB1 RAF1 SMAD7 ULK1 AQP3 SKP2 XRCC5 MIR20A RASEF CFLAR FANCM STAT6 PRL CDK1 MMP9
CCNB1 TSC1 MIR25 CRH COBLL1 CXCL12 INS AFAP1L2 DUX4L1 DOK2 MARCKS TICAM1 ATF5 RGS7 S100P NPAT PARP2 USP33 CDYL INHBA ATG13 DUSP10 RDX FLNA FLT1
PPP2R1B GNA12 YBX3 ATOH1 SREBF1 CBLB SMDT1 STAT3 CFTR STIM1 CYP2A6 CUL5 SOX2 PAX6 MIF MIR1-1 CBX5 ACACA U2AF1 MMP1 TP53BP2 LYL1 TNF BIRC5 PPARG
MAP2K1 BIRC2 SRSF2 ADA MIR26B NCOA3 KPNA6 PKP3 NR2C2AP SLC28A3 MAP2K2 MIR26A1 CHI3L1 MIR30B MIR16-1 GSK3A MDM4 APOE NES TCF7L2 PKP1 HGF MIR196B MIR214 CD46
CREM CLASP1 SMAD3 CD14 VASH1 FOXA1 EMP1 MIR192 MYOD1 WDR48 PKD2 RUNX1 FGF23 BMP7 PPP1R13B GSK3B RBM4 LYN FOXA2 DLG1 TAC4 MIR98 MIR17HG CD63 SRSF7
CYBA CEBPB ADRB2 NLRP3 RAP1A S100A2 MSI1 BEST1 ATM ILF2 GORASP1 POMC SYVN1 SLC16A1 MYBBP1A IL10 PADI4 MIR34A BAG1 G3BP2 KRT15 KLF1 SIRT1 RBL2 PDGFRA
FMNL1 G3BP1 ITPKC TIMP1 MIR99A EAF1 PTHLH CD81 MIR30C1 IGF1R PRKCE EIF2A SELP CDC25A IL13 SLC6A8 CLOCK STMN1 USF2 ITPKB P4HA1 RAI1 AKT1 MIR204 PITX3
VENTX PROX1 INHA CD74 MYB UCN2 SMN2 MAPK1 AHR MMP7 CCN2 PAF1 PPARGC1A SNIP1 FGFR1 GATA2 CFHR1 BCL2L1 SRSF1 CDKN2C DLX3 TSC2 PREX2 SMAD2 FHOD1
S100A8 IGF2 MIR93 RAC1 CRY1 MIR15B PLG CDKN1B GNA13 CLASP2 PPP1R15B PIM1 MED15 CREB1 IL18 PAK4 MIR106B NRP2 TSG101 AR MEN1 RGS10 XPO1 PTPA MARK3
EFCAB6 ELF4 RPS19BP1 SSH1 SLC9A1 RAB14 PRDM1 VPS28 USP7 HSD17B12 MIR198 IKZF1 PPM1F TNPO1 MIR371A DKK1 MYC RGS17 PROS1 EZH2 CD44 PDGFRB TAOK1 FAS MAP3K5
CILK1 IRF1 BRSK2 SLC2A4 LPAR1 PPARA TERT TAL1 RAB5A MLYCD ASXL1 NOTCH1 EIF4E IFI16 PTPN2 HOMER3 MUC1 PPP1R13L CRY2 BRD7 CXCR4 CD9 CD1A PTPRF POU1F1
LRP5 CRP WNK2 AMOTL2 AMOTL1 PHLPP1 TFAP2A HSD11B1 CDKN1A IFNG ACTB CFI YAP1 HEXIM1 SOCS4 DLL4 INHBB UCN3 PTEN MYD88 HIF1A SIAH2 CHUK CCAR1 NKX2-1
NFATC2 THAP11 DYRK1B MAD2L1 KLF5 GH1 SYK PER2 MMP2 MIR142 ITCH ZNF512B PBRM1 THBS1 TRAF4 NR1D1 BCL2 HOMER2 KNG1 RAB8A ASAH1 PRKCD RHOA HMGB1 NOXO1
NEWENTRY ESRP2 ADAM10 PTGS1 ATG9A MIR494 MIR205 ID1 URGCP NTRK3 MIR369 HSP90AA1 NFE2L2 MIR155 PXN GOSR2 ORAI1 CUL3 KCND3 BRAF FGFR2 PIAS1 ERBB2 PAK5 KDR
MIR199A2 SPI1 WNT3A FASLG TEK AMOT CUL4A ESRP1 SLC28A2 VEGFA SMC6 PRDM14 VDR ACVR2B RANBP17 KPNA2 NANOG TUSC2 PTPN12 DOCK3 HDAC7 LYVE1 BCL11A SQSTM1
